Organism: Homo sapiens
Source: LncTarD

Positively regulated targets (59):
- ANGPT1 (angiopoietin 1): Ovarian cancer, cell proliferation(+);cell migration(+);angiogenesis(+); PMID 30896502
- ANPEP (alanyl aminopeptidase, membrane): Atherosclerosis, cell proliferation(-);cell migration(-); PMID 33971184
- ARHGEF7 (Rho guanine nucleotide exchange factor 7): Multiple sclerosis, ceRNA(miR-9-5p), cancer progression(-);inflammatory response(-); PMID 31394128
- BCL2 (BCL2 apoptosis regulator): Cervical cancer, cell proliferation(+);apoptosis process(-); PMID 28088836
- BCL2L11 (BCL2 like 11): Chronic obstructive pulmonary disease, ceRNA(miR-9a-5p), apoptosis process(+); PMID 34257718
- BNIP3 (BCL2 interacting protein 3): Myocardial ischemia, WNT/beta-catenin signaling pathway(+); PMID 29207102
- CAPN7 (calpain 7): Urinary bladder cancer, ceRNA(miR-29c-3p), cell migration(+);cell invasion(+); PMID 32990242
- CASP3 (caspase 3): Cervical cancer, cell proliferation(+);apoptosis process(-); PMID 28088836
- CCND2 (cyclin D2): Urinary bladder cancer, ceRNA(miR-194-5p), chemoresistance(+);cell growth(+);cell proliferation(+);apoptosis process(-); PMID 30925453
- CDC42 (cell division cycle 42): Esophagus squamous cell carcinoma, ceRNA(miR-498), cell proliferation(+);cell invasion(+); PMID 32139664, 34771549
- CNR2 (cannabinoid receptor 2): Bone disease, ceRNA(miR-545-3p), cell proliferation(+);cell differentiation(+); PMID 33053117
- CPEB2 (cytoplasmic polyadenylation element binding protein 2): Colorectal cancer, ceRNA(miR-186), chemoresistance(+); PMID 28302487
- CTNNB1 (catenin beta 1): Oral squamous cell carcinoma, WNT/beta-catenin signaling pathway(-);cancer progression(+); PMID 28119088
- CXCR4 (C-X-C motif chemokine receptor 4): Tongue squamous cell carcinoma, ceRNA(miR-133b), tumor growth(+);chemoresistance(+); PMID 32390763
- DLX1 (distal-less homeobox 1): Oral squamous cell carcinoma, ceRNA(miR-524-5p), cell proliferation(+);cell migration(+); PMID 30980391
- DUSP6 (dual specificity phosphatase 6): Chronic obstructive pulmonary disease, ceRNA(miR-145-5p), inflammatory response(+);fibrotic(+); PMID 31557398
- EZH2 (enhancer of zeste 2 polycomb repressive complex 2 subunit): Non-small cell lung cancer, interact with protein, cell proliferation(-); Osteosarcoma, ceRNA(miR-144-3p), tumorigenesis(+);cell migration(+);epithelial to mesenchymal transition(+); Pancreatic carcinoma, ceRNA(miR-382), cell proliferation(+);cell migration(+);epithelial to mesenchymal transition(+); Hepatocellular carcinoma, interact with protein, cell growth(+);apoptosis process(+); Gastric cancer, interact with protein, cell proliferation(+); Small cell lung cancer, interact with protein, chemoresistance(+);cell growth(+); PMID 24853421, 27485439, 28902349, 28813705, 26336870, 26913601, 28069000
- FASLG (Fas ligand): Adhesions of uterus, ceRNA(miR-590-5p), cell proliferation(+);cell migration(+); PMID 32599321
- FLOT1 (flotillin 1): Clear cell renal cell carcinoma, ceRNA(MiR-31-5p), cell proliferation(+);apoptosis process(-); PMID 32606796
- FOXA1 (forkhead box A1): Osteosarcoma, ceRNA(miR-212-3p), cell proliferation(+);apoptosis process(-); PMID 29793327
- FOXQ1 (forkhead box Q1): Urinary bladder cancer, ceRNA(miR-320a), tumorigenesis(+); PMID 34920123
- GLUD1 (glutamate dehydrogenase 1): Cholangiocarcinoma, glutamine metabolic process(+);prognosis(-); PMID 29371936
- HDAC4 (histone deacetylase 4): Multiple myeloma, ceRNA(miR-29b-3p), cell proliferation(+);apoptosis process(-);cell cycle(-); PMID 30842339
- HIF1A (hypoxia inducible factor 1 subunit alpha): Osteosarcoma, ceRNA(miR-143-5p), cell metastasis(+);angiogenesis(+);cell proliferation(+); PMID 30911001
- HMGB1 (high mobility group box 1): Urinary bladder cancer, cell proliferation(+);apoptosis process(-);radiosensitivity(-); PMID 28376901
- HSF2 (heat shock transcription factor 2): Brain cancer, ceRNA(miR-144), blood-tumor barrier(-); PMID 26078353
- IGF2 (insulin like growth factor 2): Atherosclerosis, ceRNA(miR-148b), cell proliferation(+);apoptosis process(-); PMID 31926240
- IGFBP5 (insulin like growth factor binding protein 5): Infantile hemangioma, ceRNA(miR-137), cancer progression(+); PMID 34362467
- LRG1 (leucine rich alpha-2-glycoprotein 1): Ovarian cancer, cell migration(+);angiogenesis(+); PMID 30896502
- MDM2 (MDM2 proto-oncogene): Ovarian cancer, ceRNA(miR-29b-3p), cancer progression(+);cell proliferation(+);cell migration(+);cell invasion(+); PMID 31930662
- MET (MET proto-oncogene, receptor tyrosine kinase): Esophagus squamous cell carcinoma, ceRNA(miR-144-3p), radiosensitivity(+);cell proliferation(-);colony formation(-);apoptosis process(+); PMID 31918742; Diffuse large b-cell lymphoma, transcriptional regulation, cell proliferation(+);tumor growth(+); PMID 31338678
- miR-455-3p: Hepatocellular carcinoma, cell metastasis(+);glucose metabolic process(+); PMID 28802060
- MSI2 (musashi RNA binding protein 2): Ewing's sarcoma, ceRNA(miR-199a-3p), cell proliferation(+);cell migration(+);cell invasion(+); PMID 33780263
- MTOR (mechanistic target of rapamycin kinase): Atherosclerosis, cell proliferation(+);cell migration(+);AMPK/mTOR signaling pathway(-);cell autophagy(-); PMID 32099330
- MYC (MYC proto-oncogene, bHLH transcription factor): Oral squamous cell carcinoma, WNT/beta-catenin signaling pathway(-);cancer progression(+); PMID 28119088
- NFE2L2 (NFE2 like bZIP transcription factor 2): Esophagus squamous cell carcinoma, interact with protein, chemoresistance(+); PMID 31287493
- NFKB1 (nuclear factor kappa B subunit 1): Multiple sclerosis, ceRNA(miR-9-5p), cancer progression(-);inflammatory response(-); Chronic obstructive pulmonary disease, ceRNA(miR-145-5p), inflammatory response(+); PMID 31394128, 33841139
- Nrf2: Prostate cancer, transcriptional regulation, cell proliferation(+);cell migration(+);cell invasion(+);NRF2 signaling pathway(+); PMID 32057513
- p-AKT: Renal cell carcinoma, tumorigenesis(+); PMID 30387842
- p62: Atherosclerosis, cell proliferation(+);cell migration(+); PMID 32099330
- PDK4 (pyruvate dehydrogenase kinase 4): Lung injury, ceRNA(miR-494), inflammatory response(+);apoptosis process(+);; PMID 34956459
- PFN2 (profilin 2): Osteosarcoma, ceRNA(miR-140-5p), cancer progression(+);cell proliferation(+);cell migration(+);cell invasion(+); PMID 31799645
- RAB10 (RAB10, member RAS oncogene family): Acute myeloid leukemia, ceRNA(miR-193a-5p), apoptosis process(+); PMID 32103996
- RFX7 (regulatory factor X7): Cervical cancer, cell proliferation(+);MAPK signaling pathway(+);chemoresistance(+); PMID 31424656
- RGS1 (regulator of G protein signaling 1): Melanoma, ceRNA(miR-29c-3p), cell proliferation(+);cell metastasis(+); PMID 30720136
- RLIM (ring finger protein, LIM domain interacting): Prostate cancer, TGF-beta1/SMAD signaling pathway(+);cell proliferation(+);cell migration(+); PMID 30915735
- ROCK1 (Rho associated coiled-coil containing protein kinase 1): Osteosarcoma, ceRNA(miR-335-5p), cell proliferation(+);cell invasion(+); PMID 28205334
- ROR2 (ROR family WNT receptor 2): Atherosclerosis, ceRNA(miR-141-3p), cell proliferation(+);cell invasion(+);cell migration(+); PMID 32565910
- SIRT3 (sirtuin 3): Cholangiocarcinoma, ceRNA(miR-145), glutamine metabolic process(+);prognosis(-); PMID 29371936
- SLIT2 (slit guidance ligand 2): Sepsis, ceRNA(miR-27a-3p), apoptosis process(-);cell autophagy(-);inflammatory response(-); PMID 32738556
- SMC2 (structural maintenance of chromosomes 2): Urinary bladder cancer, cell proliferation(-);apoptosis process(+);colony formation(-); PMID 31986889
- TESC (tescalcin): Pituitary adenoma, ceRNA(miR-187-3p), NF-kB signaling pathway(-);cancer progression(+);cell proliferation(+);cell migration(+);cell invasion(+);epithelial to mesenchymal transition(+);apoptosis proc; PMID 34021124
- TGFB1 (transforming growth factor beta 1): Ovarian cancer, cell proliferation(+);cell migration(+);angiogenesis(+); Atrial fibrillation, ceRNA(miR-29b-3p), cell proliferation(-); PMID 30896502, 34540908
- TNF (tumor necrosis factor): Hepatitis, ceRNA(miR-140), apoptosis process(+); PMID 33644034
- TWIST1 (twist family bHLH transcription factor 1): Colorectal cancer, transcriptional regulation, cell invasion(+);epithelial to mesenchymal transition(+); PMID 31988275
- XBP1 (X-box binding protein 1): Esophagus squamous cell carcinoma, ceRNA(miR-498), cell proliferation(+);cell migration(+);cell invasion(+);apoptosis process(-);tumorigenesis(+); PMID 32305055
- YAP1 (Yes1 associated transcriptional regulator): Renal cell carcinoma, ceRNA(miR-9), cell proliferation(+);cell migration(+); PMID 30132963
- ZEB1 (zinc finger E-box binding homeobox 1): Hepatocellular carcinoma, ceRNA(miR-142-3p), cell metastasis(+);epithelial to mesenchymal transition(+); PMID 30092578
- ZEB2 (zinc finger E-box binding homeobox 2): Urinary bladder cancer, ceRNA(miR-145), radioresistance(+);epithelial to mesenchymal transition(+);cell invasion(+);cell metastasis(+); PMID 26318860

Negatively regulated targets (47):
- ATF2 (activating transcription factor 2): Aneurysm, ceRNA(miR-6321), cell migration(+);cell differentiation(+); PMID 31935381
- AURKA (aurora kinase A): Ischemic stroke, cell proliferation(+);apoptosis process(-); PMID 30200102
- BDNF (brain derived neurotrophic factor): Vascular cognitive impairment, apoptosis process(+); PMID 33213523
- CDK4 (cyclin dependent kinase 4): Breast cancer, cell growth(-); PMID 28950664
- CDKN1C (cyclin dependent kinase inhibitor 1C): Gastric cancer, histone modification, cell proliferation(+); PMID 26913601
- HK2 (hexokinase 2): Hepatocellular carcinoma, cell metastasis(+);glucose metabolic process(+); PMID 28802060
- HOXB7 (homeobox B7): Non-small cell lung cancer, histone modification, cell proliferation(-); PMID 24853421, 29277771
- HSPB1 (heat shock protein family B (small) member 1): Colon cancer, cell proliferation(+);cell invasion(+);epithelial to mesenchymal transition(+); PMID 31697952
- ITGB1 (integrin subunit beta 1): Pancreatic cancer, ceRNA(miR-29c), cell proliferation(+);cell migration(+);cell invasion(+);tumor growth(+); PMID 30595764
- KLF2 (KLF transcription factor 2): Hepatocellular carcinoma, histone modification, cell growth(+);apoptosis process(+);cell proliferation(+); PMID 26336870
- LC3I: Atherosclerosis, cell proliferation(+);cell migration(+); PMID 32099330
- LC3II: Atherosclerosis, cell proliferation(+);cell migration(+); PMID 32099330
- LIMK2 (LIM domain kinase 2): Small cell lung cancer, histone modification, chemoresistance(+);cell growth(+); PMID 28069000
- miR-133a: Hypoxia-induced cardiomyocytes injury, ceRNA, cell proliferation(+);apoptosis process(-); PMID 31926162
- miR-145-5p: Myocardial ischemia, WNT/beta-catenin signaling pathway(+); Gastric cancer, sponge, cell proliferation(+);cell invasion(+); Malignant glioma, sponge, self-renewal(+); PMID 29207102, 27983921, 27922002
- miR-153: Osteosarcoma, sponge, cell proliferation(+);cell invasion(+); PMID 28411362
- miR-196a: Renal cell carcinoma, sponge, cell proliferation(+);cell migration(+);cell invasion(+); PMID 30387842
- miR-204-5p: Hepatoblastoma, transcriptional regulation, JAK2/STAT3 signaling pathway(+);angiogenesis(+); Pre-eclampsia, sponse, cell invasion(+);cell metastasis(+); PMID 34080023, 30575983
- miR-212-3p: Oral squamous cell carcinoma, sponge, cell proliferation(+);apoptosis process(-); PMID 32346696
- miR-219a-5p: Osteosarcoma, sponge, cell proliferation(+);cell migration(+);cell invasion(+); PMID 30099814
- miR-26a: Lumbar disc herniation, sponge, apoptosis process(+); PMID 33042430
- miR-29a-3p: Myocardial ischemia, sponge, cell injury(+); PMID 33165134
- miR-300: Gallbladder cancer, cell proliferation(+);cell metastasis(+); PMID 28178615
- miR-382-5p: Atherosclerosis, transcriptional regulation, cancer progression(+); PMID 34646415
- miR-384: Nasopharynx carcinoma, sponge, epithelial to mesenchymal transition(+);cell proliferation(+);cell invasion(+);cell migration(+); PMID 30581000
- miR-9: Breast cancer, sponge, cell proliferation(+);apoptosis process(-); PMID 28053623
- miR-9-5p: Osteosarcoma, sponge, tumorigenesis(+); PMID 27658774
- MIR127 (microRNA 127): Irritable bowel syndrome, apoptosis process(-);inflammatory response(-);NF-kB signaling pathway(-);Notch signaling pathway(-); PMID 30657572
- MIR145 (microRNA 145): Papillary thyroid carcinoma, sponge, cell proliferation(+);cell migration(+);epithelial to mesenchymal transition(+); PMID 28645161
- MIR223 (microRNA 223): Lupus nephritis, cell injury(-); PMID 29800915
- MIR29A (microRNA 29a): Cholangiocarcinoma, cell growth(+);cell metastasis(+); PMID 33173343
- MIR29B1 (microRNA 29b-1): Myocarditis, apoptosis process(-);inflammatory response(-); Pre-eclampsia, sponge, cell proliferation(+);apoptosis process(+);cell invasion(+);angiogenesis(+); PMID 29518613, 31519209
- MIR29C (microRNA 29c): Urinary bladder cancer, sponge, cell proliferation(+);cell invasion(+);cell migration(+); PMID 29321088
- MIR328 (microRNA 328): Pulmonary hypertension, sponge, cell proliferation(+); PMID 31679623
- MIR34A (microRNA 34a): Acute myeloid leukemia, epigenetic regulation, chemoresistance(+); PMID 30551433
- MKI67 (marker of proliferation Ki-67): Non-small cell lung cancer, cell proliferation(+); PMID 29277771
- MMP14 (matrix metallopeptidase 14): Colon cancer, ceRNA(miR-26a-5p), cell proliferation(+);cell invasion(+);epithelial to mesenchymal transition(+); PMID 31697952
- MMP2 (matrix metallopeptidase 2): Pancreatic cancer, ceRNA(miR-29c), cell proliferation(+);cell migration(+);cell invasion(+);tumor growth(+); PMID 30595764
- MMP9 (matrix metallopeptidase 9): Pancreatic cancer, ceRNA(miR-29c), cell proliferation(+);cell migration(+);cell invasion(+);tumor growth(+); PMID 30595764
- MT2A (metallothionein 2A): Pancreatic cancer, transcriptional regulation, cell proliferation(+); PMID 30787623
- p-ERK: Renal cell carcinoma, tumorigenesis(+); PMID 30387842
- p-JNK: Renal cell carcinoma, tumorigenesis(+); PMID 30387842
- p38: Colon cancer, cell proliferation(+);cell invasion(+);epithelial to mesenchymal transition(+); PMID 31697952
- POU2F1 (POU class 2 homeobox 1): Osteosarcoma, tumorigenesis(+); PMID 27658774
- PRKAA2 (protein kinase AMP-activated catalytic subunit alpha 2): Atherosclerosis, cell proliferation(+);cell migration(+);AMPK/mTOR signaling pathway(-);cell autophagy(-); PMID 32099330
- RND3 (Rho family GTPase 3): Pancreatic cancer, transcriptional regulation, cell proliferation(+); Cancer, epigenetic regulation, tumorigenesis(+); PMID 30787623, 34771549
- TIMP2 (TIMP metallopeptidase inhibitor 2): Adenomyosis, enhancer, cell invasion(+);cell migration(+); PMID 30593723

Targets reported both ways (6):
- CCND1 (cyclin D1): Breast cancer, cell growth(-); Oral squamous cell carcinoma, WNT/beta-catenin signaling pathway(-);cancer progression(+); PMID 28950664, 28119088
- VEGFA (vascular endothelial growth factor A): Glioblastoma, ceRNA(miR-299), angiogenesis(+); Hepatoblastoma, ceRNA(miR-34a-5p), cell growth(-);angiogenesis(-); Ovarian cancer, cell proliferation(+);cell migration(+);angiogenesis(+); Corneal angiogenesis, ceRNA(miR-505-3p), angiogenesis(+); Pre-eclampsia, ceRNA(miR-29a-3p), angiogenesis(+);ANG2/TIE2 signaling pathway(+);cell proliferation(+);cell migration(+);cell invasion(+); Renal cell carcinoma, ceRNA(miR-299-3p), cell proliferation(+);cell invasion(+);cell migration(+);epithelial to mesenchymal transition(+);tumorigenesis(+); Colon cancer, cell proliferation(+);cell invasion(+);epithelial to mesenchymal transition(+); Gastric adenocarcinoma, ceRNA(miR-29c-3p), cell proliferation(+);cell migration(+);angiogenesis(+);tumor growth(+); PMID 27345398, 27362796, 30896502, 34411571, 34352236, 31310753, 31697952, 34762771
- PTEN (phosphatase and tensin homolog): Malignant glioma, ceRNA(miR-26a), tumor-suppressive function(+); Osteoporosis, cell proliferation(+);apoptosis process(-); Atherosclerosis, ceRNA(miR-21), cell proliferation(+); PMID 27363339, 31815638, 30468492
- SOX4 (SRY-box transcription factor 4): Osteosarcoma, ceRNA(miR-132-3p), cell proliferation(+);apoptosis process(-); Gastric cancer, cell metastasis(+); PMID 29436190, 28927144
- RUNX2 (RUNX family transcription factor 2): Aortic valve disease, ceRNA(miR-204-5p), cell differentiation(+); Osteoporosis, ceRNA(miR-23b), cell differentiation(+); Atherosclerosis, interact with protein, cell proliferation(-);cell migration(-); PMID 29016735, 33976977, 33971184
- CELF1 (CUGBP Elav-like family member 1): Non-small cell lung cancer, histone modification, cell proliferation(-); Airway hyper-reactivity, ceRNA(miR-222-3p), cell cycle(+); PMID 27485439, 34492818

Targets, other relation (2):
- EED (embryonic ectoderm development): Non-small cell lung cancer, interact with protein, cell proliferation(-); PMID 27485439
- SUZ12 (SUZ12 polycomb repressive complex 2 subunit): Hepatocellular carcinoma, interact with protein, cell growth(+);apoptosis process(+); Gastric cancer, interact with protein, cell proliferation(+); PMID 26336870, 26913601

Regulator (lncRNA or gene): TUG1 (taurine up-regulated 1)
